Organism: Homo sapiens
Source: Gene Ontology annotations
Aspect: biological process
Evidence codes: IBA biological aspect of ancestor; IDA direct assay; IEA electronic annotation; ISS sequence or structural similarity; TAS traceable author statement

Genes annotated directly (5):
- SLC28A3 (solute carrier family 28 member 3): involved in, IBA
- SLC28A2 (solute carrier family 28 member 2): involved in, IDA (has target start location external side of plasma membrane; has target end location cytoplasmic side of plasma membrane; has input adenosine; has target start location external side of plasma membrane; has target end location cytoplasmic side of plasma membrane) PMID:10087507; TAS PMID:9435697
- SLC25A26 (solute carrier family 25 member 26): involved in, IEA
- SLC29A2 (solute carrier family 29 member 2): involved in, IDA (has input adenosine; has target start location external side of plasma membrane; has target end location cytoplasmic side of plasma membrane) PMID:9396714; ISS (has input adenosine; occurs in striatum; has target start location external side of plasma membrane; has target end location cytoplasmic side of plasma membrane); IEA
- SLC29A1 (solute carrier family 29 member 1 (Augustine blood group)): involved in, IDA (has input adenosine; has target start location external side of plasma membrane; has target end location cytoplasmic side of plasma membrane) PMID:9396714; ISS (has input adenosine; occurs in striatum; has target start location external side of plasma membrane; has target end location cytoplasmic side of plasma membrane); IEA

GO term: purine nucleoside transmembrane transport
The process in which a purine nucleoside is transported across a membrane. A purine nucleoside is a purine base covalently bonded to a ribose or deoxyribose sugar.
Identifier: GO:0015860
Synonyms: purine nucleoside membrane transport
Parent terms: is a purine-containing compound transmembrane transport; is a nucleoside transmembrane transport
